Organism: Homo sapiens
Source: GenCC gene-disease validity submissions

Genes (1):
- TRAPPC10 (trafficking protein particle complex subunit 10): limited (autosomal recessive, Ambry Genetics); moderate (autosomal recessive, Ambry Genetics); strong (autosomal recessive, Labcorp Genetics (formerly Invitae)) PMID:30167849 PMID:35298461; strong (autosomal recessive, PanelApp Australia) PMID:30167849 PMID:35298461; 1 more

Disease: neurodevelopmental disorder with microcephaly, short stature, and speech delay
Identifier: MONDO:0859285
